artery development
Homo sapiens, Gene Ontology annotations

The progression of the artery over time, from its initial formation to the mature structure. An artery is a blood vessel that carries blood away from the heart to a capillary bed.

Identifier: GO:0060840
Parent terms: is a blood vessel development
Child terms with annotated genes: aorta development (37); artery morphogenesis (46)
Aspect: biological process
Evidence codes: IEA electronic annotation; IMP mutant phenotype; ISS sequence or structural similarity

Genes annotated directly (7):
- BMPR2 (bone morphogenetic protein receptor type 2): involved in, ISS (happens during retina vasculature development in camera-type eye); IEA
- DDIT3 (DNA damage inducible transcript 3): involved in, IEA
- SLC2A10 (solute carrier family 2 member 10): acts upstream of or within, IMP (occurs in cerebral artery) PMID:16550171; IMP PMID:18565096
- ACVR2B (activin A receptor type 2B): involved in, ISS (happens during retina vasculature development in camera-type eye); IEA
- SCN11A (sodium voltage-gated channel alpha subunit 11): involved in, IEA
- ACVRL1 (activin A receptor like type 1): involved in, ISS (happens during retina vasculature development in camera-type eye); IEA
- HOXA1 (homeobox A1): involved in, IMP PMID:16155570

Further genes annotated to more specific terms (53):
NKX3-1, LOXL1, MIR143, HES1, NF1, EFEMP2, TBX1, SMAD7, NGFR, RBPJ, TGFBR2, LRP1, NRP1, LRP2, TGFB2, ADAMTS9, DLL4, PDGFRB, STRA6, TFAP2B, VEGFA, ENG, HPGD, EGR2, PROX1,
PDE2A, FOLR1, MIR145, GJA5, HEY1, EDNRA, ANGPTL3, FOXF1, PKD2, EDN1, CHRD, ROBO1, LDLR, MYLK, BMPR1A, BMP4, HECTD1, COL3A1, JAG1, ROBO2, NOG, SOX4, HEY2, NOTCH1, TGFBR1,
TBX2, FOXH1, APLNR
